KURARINOL
Homo sapiens, Probes & Drugs

Targets (6):
- BACE1 (beta-secretase 1): biochemical pActivity 4.41
- PDE5A (phosphodiesterase 5A): biochemical pActivity 5.21
- PDE4A (phosphodiesterase 4A): biochemical pActivity 5.18
- PDE4D (phosphodiesterase 4D): biochemical pActivity 5.18
- PDE4B (phosphodiesterase 4B): biochemical pActivity 5.18
- PDE4C (phosphodiesterase 4C): biochemical pActivity 5.18
